Set: TCELL CYTOKINE INDUCED PBMC BCELL NOCHANGE
Species: Homo sapiens
Database: SignatureDB (Staudt laboratory)

Genes (29):
CAMK2D, CCR2, CXCR4, DPP4, E2F4, EIF2AK2, FLT3LG, GZMA, IFITM1, IL18R1, MAL, MFHAS1, MLLT3, MMD, MX1, NCOA3, PDE4B, PTP4A1, PTPN9, RALB, RPS6KA5, SAMHD1, SNX10, SPINT2, ST13, STK17B, TNFSF10, TOX, XBP1
